microRNA set: GO0051101 regulation of dna binding
Species: Homo sapiens
Database: miEAA, miRWalk GO mature

microRNAs (14):
hsa-let-7e-5p, hsa-miR-103a-3p, hsa-miR-106b-5p, hsa-miR-125b-5p, hsa-miR-16-5p, hsa-miR-183-5p, hsa-miR-192-5p, hsa-miR-21-5p, hsa-miR-215-5p, hsa-miR-24-3p, hsa-miR-26b-5p, hsa-miR-633, hsa-miR-671-5p, hsa-miR-744-5p
